Organism: Bos taurus
Source: Gene Ontology annotations
Aspect: molecular function
Evidence codes: IBA biological aspect of ancestor; IEA electronic annotation; ISS sequence or structural similarity

Genes annotated directly (3):
- GOT1 (glutamic-oxaloacetic transaminase 1): enables, IEA; ISS; IBA
- GOT1L1 (glutamic-oxaloacetic transaminase 1 like 1): enables, IEA; IBA
- GOT2 (glutamic-oxaloacetic transaminase 2): enables, IEA; ISS; IBA

GO term: L-aspartate:2-oxoglutarate transaminase activity
Catalysis of the reaction: L-aspartate + 2-oxoglutarate = oxaloacetate + L-glutamate.
Identifier: GO:0004069
Synonyms: L-aspartate:2-oxoglutarate aminotransferase activity
Parent terms: is a amino acid transaminase activity
